# Tetraspanin, EC2 domain

Organism: Homo sapiens
Source: Harmonizome dataset InterPro Predicted Protein Domain Annotations
Set type: protein domain
Association: protein-protein domain associations by sequence similarity to domain signatures
Measurement: association by computational motif search

Genes (31):
CD151 CD37 CD53 CD63 CD81 CD82 CD9 PRPH2 ROM1 TSPAN1 TSPAN10 TSPAN11 TSPAN12 TSPAN14 TSPAN15 TSPAN16 TSPAN17 TSPAN18 TSPAN19 TSPAN2 TSPAN3 TSPAN32 TSPAN33 TSPAN4 TSPAN5
TSPAN6 TSPAN7 TSPAN8 TSPAN9 UPK1A UPK1B

Link: https://www.ebi.ac.uk/interpro/entry/IPR008952
